Disease: Chilblain Lupus 1
Species: Homo sapiens
Database: Rat Genome Database disease ontology annotations
Identifier: DOID:9005881
Synonyms: CHBL1
Parent terms: is a Chilblain lupus; is a Chilblains
Evidence codes: EXP inferred from experiment; IAGP association of genotype and phenotype

Genes annotated directly (3):
- SAMHD1 (SAM and HD domain containing deoxynucleoside triphosphate triphosphohydrolase 1): EXP from CTD PMID:27566796
- STING1 (stimulator of interferon response cGAMP interactor 1): EXP from CTD PMID:27566796
- TREX1 (three prime repair exonuclease 1): EXP from CTD PMID:27566796 | susceptibility, IAGP from OMIM
